MutSgamma complex
Saccharomyces cerevisiae S288C, Gene Ontology annotations

A heterodimer involved in the stabilization of DNA recombination intermediates, the promotion of crossover recombination, and the proper assembly of the synaptonemal complex in meiotic prophase nuclei. In yeast the complex consists of two subunits, Msh4 and Msh5.

Identifier: GO:0062128
Parent terms: is a mismatch repair complex; is a nuclear protein-containing complex
Aspect: cellular component
Evidence codes: IPI physical interaction

Genes annotated directly (2):
- MSH4 (MutS family protein MSH4): part of, IPI with MSH5 PMID:9374523
- MSH5 (MutS family protein MSH5): part of, IPI with MSH4 PMID:9374523
